autosomal dominant dyskeratosis congenita 2
Danio rerio, Alliance of Genome Resources disease annotations

A dyskeratosis congenita that has material basis in an autosomal dominant mutation of the TERT gene on chromosome 5p15.33.

Identifier: DOID:0070016
Synonyms: DKCA2
Parent terms: is a Autosomal Dominant Dyskeratosis Congenita
Evidence codes: IEA electronic annotation

Associated genes (1):
- tert (telomerase reverse transcriptase): implicated via orthology, IEA based on TERT (Hsa)
